Organism: Homo sapiens
Source: Enrichr library HuBMAP ASCTplusB augmented 2022
Set type: marker genes of a cell type
Resource: https://hubmapconsortium.github.io/ccf-asct-reporter/

Genes (100):
- C2CD4B (C2 calcium dependent domain containing 4B)
- HUS1B (HUS1 checkpoint clamp component B)
- CA4 (carbonic anhydrase 4)
- LRRC70 (leucine rich repeat containing 70)
- LYVE1 (lymphatic vessel endothelial hyaluronan receptor 1)
- GIMAP4 (GTPase, IMAP family member 4)
- RNF152 (ring finger protein 152)
- SSTR1 (somatostatin receptor 1)
- FLT4 (fms related receptor tyrosine kinase 4)
- VWF (von Willebrand factor)
- NOSTRIN (nitric oxide synthase trafficking)
- SH2D3C (SH2 domain containing 3C)
- GCGR (glucagon receptor)
- RP11-424C20.2
- GNGT2 (G protein subunit gamma transducin 2)
- IRF8 (interferon regulatory factor 8)
- DIPK2B (divergent protein kinase domain 2B)
- MMRN1 (multimerin 1)
- CLDN5 (claudin 5)
- GRAMD1B (GRAM domain containing 1B)
- CALCRL (calcitonin receptor like receptor)
- CEACAM21 (CEA cell adhesion molecule 21)
- DCLK3 (doublecortin like kinase 3)
- SELE (selectin E)
- KANK3 (KN motif and ankyrin repeat domains 3)
- S1PR1 (sphingosine-1-phosphate receptor 1)
- SUCNR1 (succinate receptor 1)
- LMX1A (LIM homeobox transcription factor 1 alpha)
- CLEC14A (C-type lectin domain containing 14A)
- LMO2 (LIM domain only 2)
- GRAP (GRB2 related adaptor protein)
- MMRN2 (multimerin 2)
- PLVAP (plasmalemma vesicle associated protein)
- PDE2A (phosphodiesterase 2A)
- UNC5A (unc-5 netrin receptor A)
- GIMAP7 (GTPase, IMAP family member 7)
- CD34 (CD34 molecule)
- GPIHBP1 (glycosylphosphatidylinositol anchored high density lipoprotein binding protein 1)
- EFCC1 (EF-hand and coiled-coil domain containing 1)
- SEMA3G (semaphorin 3G)
- TRHDE (thyrotropin releasing hormone degrading enzyme)
- HSPA12B (heat shock protein family A (Hsp70) member 12B)
- SPI1 (Spi-1 proto-oncogene)
- HDC (histidine decarboxylase)
- ADGRF5 (adhesion G protein-coupled receptor F5)
- P2RX1 (purinergic receptor P2X 1)
- GP9 (glycoprotein IX platelet)
- TFEC (transcription factor EC)
- DLL4 (delta like canonical Notch ligand 4)
- GIMAP8 (GTPase, IMAP family member 8)
- ESAM (endothelial cell adhesion molecule)
- CAMKV (CaM kinase like vesicle associated)
- OIT3 (oncoprotein induced transcript 3)
- CLEC9A (C-type lectin domain containing 9A)
- CD69 (CD69 molecule)
- MAB21L2 (mab-21 like 2)
- MECOM (MDS1 and EVI1 complex locus)
- TIE1 (tyrosine kinase with immunoglobulin like and EGF like domains 1)
- APLNR (apelin receptor)
- PREX2 (phosphatidylinositol-3,4,5-trisphosphate dependent Rac exchange factor 2)
- CDYL2 (chromodomain Y like 2)
- MRC1 (mannose receptor C-type 1)
- PECAM1 (platelet and endothelial cell adhesion molecule 1)
- BCL6B (BCL6B transcription repressor)
- NPR1 (natriuretic peptide receptor 1)
- GIMAP6 (GTPase, IMAP family member 6)
- TMCC3 (transmembrane and coiled-coil domain family 3)
- MYCT1 (MYC target 1)
- QRFPR (pyroglutamylated RFamide peptide receptor)
- RAPGEF5 (Rap guanine nucleotide exchange factor 5)
- DACH1 (dachshund family transcription factor 1)
- GALNT8 (polypeptide N-acetylgalactosaminyltransferase 8)
- RGS6 (regulator of G protein signaling 6)
- CDH5 (cadherin 5)
- CELF3 (CUGBP Elav-like family member 3)
- FEZF2 (FEZ family zinc finger 2)
- MFNG (MFNG O-fucosylpeptide 3-beta-N-acetylglucosaminyltransferase)
- CCM2L (CCM2 like scaffold protein)
- CBLN2 (cerebellin 2 precursor)
- STAB1 (stabilin 1)
- RGS7BP (regulator of G protein signaling 7 binding protein)
- CD93 (CD93 molecule)
- PIK3CG (phosphatidylinositol-4,5-bisphosphate 3-kinase catalytic subunit gamma)
- SCARF1 (scavenger receptor class F member 1)
- CXCR4 (C-X-C motif chemokine receptor 4)
- FLT1 (fms related receptor tyrosine kinase 1)
- ABI3 (ABI family member 3)
- CHMP4BP1 (charged multivesicular body protein 4B pseudogene 1)
- GJA4 (gap junction protein alpha 4)
- CCRL2 (C-C motif chemokine receptor like 2)
- CPA3 (carboxypeptidase A3)
- SOX17 (SRY-box transcription factor 17)
- PPP1R16B (protein phosphatase 1 regulatory subunit 16B)
- LCP2 (lymphocyte cytosolic protein 2)
- PCDH12 (protocadherin 12)
- ROBO4 (roundabout guidance receptor 4)
- SELP (selectin P)
- IRAG2 (inositol 1,4,5-triphosphate receptor associated 2)
- ECSCR (endothelial cell surface expressed chemotaxis and apoptosis regulator)
- TMEM273 (transmembrane protein 273)

Set: Capillary Layer Of choroid - Eye
